immunodeficiency-centromeric instability-facial anomalies syndrome 3
Homo sapiens, GenCC gene-disease validity submissions

Identifier: MONDO:0014828

Genes (1):
- CDCA7 (cell division cycle associated 7): moderate (autosomal recessive, ClinGen) PMID:25385755 PMID:26216346; strong (autosomal recessive, Labcorp Genetics (formerly Invitae)) PMID:26216346 PMID:26851945
